# main bronchus mesenchyme

Organism: Mus musculus
Source: Alliance of Genome Resources curated wild-type expression
Aspect: anatomical structure

Genes expressed here (21):
- Acta2 (actin alpha 2, smooth muscle, aorta): (TS20, immunohistochemistry) PMID:9636077; (TS22, immunohistochemistry) PMID:9636077
- Bmp4 (bone morphogenetic protein 4): (TS19, RNA in situ) PMID:7589793
- Cyp26a1 (cytochrome P450, family 26, subfamily a, polypeptide 1): (TS22, RNA in situ) PMID:10862743
- Des (desmin): (TS22, immunohistochemistry) PMID:9636077; (TS20, immunohistochemistry) PMID:9636077
- Foxf1 (forkhead box F1): (TS19, RNA in situ) PMID:11493558
- Gli1 (GLI-Kruppel family member GLI1): (TS20, RNA in situ) PMID:9268579; (TS19, RNA in situ) PMID:9268579
- Gli2 (GLI-Kruppel family member GLI2): (TS20, RNA in situ) PMID:9268579; (TS19, RNA in situ) PMID:9268579
- Gpx3 (glutathione peroxidase 3): (TS22, RNA in situ) PMID:21948268; (TS21, RNA in situ) PMID:21948268
- Hoxa2 (homeobox A2): (TS19, RNA in situ) PMID:22711520; (TS21, RNA in situ) PMID:22711520
- Hoxa5 (homeobox A5): (TS21, immunohistochemistry) PMID:28827394; (TS19, RNA in situ) PMID:22711520; 1 more
- Hoxb3 (homeobox B3): (TS17, RNA in situ) PMID:8703472; (TS19, RNA in situ) PMID:8703472; 1 more
- Hoxb4 (homeobox B4): (TS19, RNA in situ) PMID:8703472; (TS17, RNA in situ) PMID:8703472
- Isl1 (ISL1 transcription factor, LIM/homeodomain): (TS21, knock-in reporter) PMID:23906961
- Mfap4 (microfibrillar-associated protein 4): (TS19, RNA in situ) PMID:15328023
- Nfix (nuclear factor I/X): (TS19, RNA in situ) PMID:15328023
- Pbx3 (pre B cell leukemia homeobox 3): (TS20, RNA in situ) PMID:16434237
- Ptn (pleiotrophin): (TS19, RNA in situ) PMID:15328023
- Sfi1 (Sfi1 homolog, spindle assembly associated (yeast)): (TS23, RNA in situ) PMID:21267068
- Tcf21 (transcription factor 21): (TS20, RNA in situ) PMID:9733105
- Tnfrsf19 (tumor necrosis factor receptor superfamily, member 19): (TS23, RNA in situ) PMID:21267068
- Wwp2 (WW domain containing E3 ubiquitin protein ligase 2): (TS19, RNA in situ) PMID:15328023; (TS21, RNA in situ) PMID:15328023

Identifier: EMAPA:16850
Parent terms: is a bronchus mesenchyme; part of main bronchus
